# Reiter syndrome

Organism: Homo sapiens
Source: Enrichr library Rare Diseases AutoRIF ARCHS4 Predictions
Set type: genes associated with a disease
Resource: https://amp.pharm.mssm.edu/geneshot/

Genes (200):
ACSL1, ADA2, ADAM8, ADGRE2, ADORA2A, AMPD3, AOAH, AP5B1, APOBR, AQP9, ARAP1, ARHGAP30, ARRB2, BCL3, C1QA, C1QC, C3AR1, C5AR1, CASP5, CCR1, CCR5, CCRL2, CD14, CD163, CD274,
CD4, CD40, CD53, CD68, CEBPB, CHMP4B, CLEC4E, CREG1, CSF1R, CTSB, CTSH, CTSS, CTSZ, CXCL16, CXCL3, CYBA, CYBB, CYTH1, CYTH4, DHX58, DRAM1, EFHD2, EHBP1L1, EHD1, ELF4,
ELL, EMILIN2, FCER1G, FCGRT, FERMT3, FGR, FMNL1, FTL, GBP2, GMIP, GNAI2, GPR132, GPR84, GPSM3, GRAMD1A, GRN, HCK, HCLS1, HELZ2, HK3, HLA-A, HLA-B, HLA-E, ICAM1, IER3,
IFI30, IFNGR2, IL10RA, IL1RN, IL27, IRAK2, IRF1, IRF5, IRF7, ITGAX, LACTB, LAMP1, LAPTM5, LCP1, LCP2, LGALS9, LILRA6, LILRB1, LILRB2, LILRB3, LILRB4, LILRB5, LITAF, LRRC25, LYN,
MAN2B1, MAP2K3, MAPKAPK2, METRNL, MGAT1, MMP19, MMP9, MOB3C, MPEG1, MSC, MX2, MYO1G, MYO9B, NADK, NCF1B, NCF1C, NCF2, NFKB1, NFKB2, NFKBIE, NINJ1, NOD2, NPL, OASL, OGFR,
OSCAR, PARP10, PARP12, PFKFB3, PIK3AP1, PIK3R5, PILRA, PIM3, PLAUR, PLEKHO1, PLEKHO2, PPM1M, PPP1R18, PRKCD, PSAP, PTAFR, PTPN1, PTPN6, RAB7B, RAPGEF1, RASSF5, RELB, RHOG, RIN3, RNF19B,
RPS6KA1, SBNO2, SECTM1, SH3BP1, SIGLEC1, SIGLEC9, SIRPA, SLAMF7, SLC15A3, SLC2A6, SLC43A2, SMAP2, SOCS1, SOCS3, SOD2, SPHK1, SPI1, SQOR, SRC, STAB1, STAT5A, STAT6, STK40, STX11, STXBP2,
TAP1, TBXAS1, TCIRG1, TGFB1, THEMIS2, TICAM1, TLR2, TLR8, TMEM127, TNF, TNFAIP2, TNFAIP8, TNFRSF14, TNFRSF1B, TNIP1, TOM1, TRAF1, TRIM25, TYMP, TYROBP, UNC93B1, VASP, VAV1, WAS, ZC3H12A
